Disease: autosomal dominant nonsyndromic hearing loss 65
Species: Homo sapiens
Database: GenCC gene-disease validity submissions
Identifier: MONDO:0014470

Genes (1):
- TBC1D24 (TBC1 domain family member 24): moderate (autosomal dominant, Ambry Genetics); strong (autosomal dominant, Labcorp Genetics (formerly Invitae)) PMID:24729539 PMID:24729547; limited (autosomal dominant, PanelApp Australia) PMID:25719194
